KLHL5 (Homo sapiens): relations recorded in MSigDB transcription factor motif sets

KLHL5 has its expression controlled by AR; GATA2; HNF1A; LEF1; LHX3; NR3C1; PDX1; PGR; RUNX2; ZIC2.